MYB33 (AT5G06100) (part 2 of 5)
Arabidopsis thaliana, AGRIS AtRegNet

DAP-seq targets, PMID 27203113, continued:
AT4G04632, AT1G57600, AT5G64010, AT1G52130, AT2G12930, AT4G00320, AT1G64430, AT3G27340, AT3G23200, AT2G45161, AT4G14050, AT3G52030, AT1G44000, FWA, GC6, AT1G24265, BIR6, CYP90D1, AT4G19925, PRK5, AT1G44608, AT4G13960, JAG, AT3G32389, AT3G14430,
AT5G32621, AT1G55790, AT3G27331, CM1, AT2G05960, ASL15, ALN, EGL3, AT5G42060, AT1G09794, AT2G19010, AT1G77170, DWF4, AT1G20910, VEP1, AT1G05250, AT5G24790, SIP2, AT2G39400, AT3G59620, AT5G12323, LAC7, AT3G23460, ATHM3, AT3G09975,
AT3G48030, ERL1, SEP1, AT1G66090, AT3G23840, CYP86C1, AT2G44798, AT5G23903, AT5G37970, AT1G52342, ABCG39, AT4G14740, AT1G35060, ADH1, VDD, AT4G32285, AT1G32385, AT1G30470, AT5G57655, AT3G19550, PAS1, AT5G41630, AT2G43871, AT5G62360, AT2G07630,
GPT1, AT1G75050, EMB1241, AT3G06335, CRK32, AT3G39935, ISU1, AGP17, AT5G56200, AT3G17120, SLAH2, AT1G34047, RPA, AT4G04340, RGE1, AT1G30945, TBL35, TSBtype2, DPA4, AT2G28600, TWN2, emb1273, AT4G16430, AGL97, AT1G71850,
AT3G53470, LINC2, ARA4, RH39, 4CL2, PP2-A11, AT2G45600, AT3G02220, TCP17, AT1G11060, AT3G13430, AT2G28240, VIK, MIR399e, AT2G44210, AT3G10250, AAE3, AT4G35120, APX3, AT4G14370, ZIP6, AT5G51470, AT5G45275, GRH1, WRKY2,
GSK1, EC1.5, EIF3B-2, AT1G07160, GLP4, ARF11, AT1G61740, ATG8B, MYB30, AT4G13780, NF-YB2, LHCB4.3, AT4G12735, ZIP4, AT5G38000, ELO1, CNGC6, AT1G28920, UGT73B5, AT2G39865, AT1G59535, AT1G67105, AT1G76780, AT2G47670, AT4G22233,
PGR5, AT1G70020, LOG4, SR45a, HSFA9, AT2G15730, AT1G76590, AT5G09270, AT1G11660, CHR38, ALY2, AT3G57890, UBC32, KPHMT1, PRS, AT4G01575, SAT32, AT4G28830, AT1G67310, TET3, ARF21, YUC3, FTSH6, BGLU8, BGL2,
AT5G18800, AT4G03010, WAKL3, AT3G32047, MIND, AT5G24580, AT2G40004, ROT3, BOB1, AT4G26380, AT3G18460, AT1G15630, NIA1, AT5G05030, HS1, CSLC12, EMB1873, AT2G17723, AT4G28450, FH4, AT5G22580, AT4G16695, AT1G14240, AT4G03965, AT4G05553,
AT2G27680, UBP23, IBR10, AT2G10237, AT3G16510, AT4G19130, LOX5, GIS, AT1G08940, AT4G25330, PDE329, QKY, AT3G50850, AT1G70380, AT2G28040, AT3G43825, HB25, AT5G24890, GRIK1, AT3G48900, ORA59, POLGAMMA1, AT5G27850, AT5G42053, ELP,
AT4G29654, AT5G42840, CNX5, AT3G15290, AT4G34412, AT4G17920, SDG37, AT5G27895, AT4G02100, AT1G50410, HAG1, AT4G30790, AT2G14980, AT2G44925, RKD5, IRX1, LURE1.1, AT4G39110, ATL6, RR22, PGRL1B, AT3G25640, RHS13, AT3G50180, XTH7,
CLE43, AT3G04721, AT5G28935, AT5G37000, AT5G56590, AT1G11170, AT1G28570, AT2G27520, AT3G43350, AT4G05575, AT5G58740, TUA4, AT1G27040, AT1G77855, AT2G32885, AT3G20920, AT4G05632, AT3G01930, AT5G50360, AT5G03380, AT2G43420, TFL2, AT5G22780, AT2G16360, MGT6,
AT4G31310, AT1G49490, AT1G56700, ATL4, AT2G23673, FAMT, AT3G11890, RABG3d, CYP81D6, AT3G51210, AT4G33870, CCR1, AT5G04670, PARP1, RK2, PUR2, AT5G42220, MIR417, AT5G50460, HB32, AT3G54980, AIL6, AT4G15720, MOT2, AT1G29530,
AT1G35500, AT5G22820, VAM3, AT2G20080, AT5G39990, BGLU46, AT1G44760, AT2G17600, AT3G14220, AT2G27720, AT1G04380, AT5G49410, AT4G18000, ckl7, LST8-2, AT3G52960, AT3G21310, AT3G09550, AT1G60070, PDF1B, TPPB, MGP2, PCR2, AT5G57040, AT1G22970,
AGP41, AT2G44198, AT3G45252, UMAMIT36, ATG8H, CCH, AT5G11470, EMB2763, SWEET9, AT3G43520, AT3G01175, PUP4, PAN, AT5G56990, AT2G07160, AT2G47790, AT2G26840, AT2G04110, PAD2, CYP71B34, AT3G30745, AT3G50120, AT5G05600, AT5G38070, AT5G26260,
AT5G23390, AT2G31210, AT5G60930, AT5G21950, AT5G37170, RCI2A, AT1G76370, AT2G14460, AT1G35186, AT2G43340, AT1G30870, ATK3, NUP155, UGT84B1, CW9, NTMC2T6.1, AT5G27889, RPL34, GAMMA CA1, AT5G17650, RGLG4, FAR7, GSTL2, AT2G01090, NIG,
CHX17, AT2G42060, AT1G60995, AT3G26000, AT1G29770, AT2G01690, AT5G14450, SYP42, AT4G11610, AT4G24140, SDP1-LIKE, AT3G07760, PMH2, AT5G38690, AT4G13572, AT2G29679, AT1G50750, TEL1, AT3G04750, AT1G66475, AT5G50030, SEP3, TPS1, BON2, AT5G22555,
TIM17-3, SOM, AT5G49465, AT3G11160, AT2G29020, AT5G24190, PRR9, AT4G37880, AT1G27550, AT3G07200, BAT5, RPT2, AT1G68110, GBSS1, AT4G29780, AT1G25375, AT3G21660, BLH2, ACHT4, IDL5, AT2G18193, AT5G66470, AT3G27270, AAP2, AT1G31370,
AT4G38070, APK3, AT5G66560, AT2G17525, NPC6, AT5G11880, EXT3, AT5G28468, MYB82, AT1G78500, AT5G53451, PIP, AT1G21630, AT3G27540, AT5G38270, AT1G48840, APX2, AT1G62500, AT3G06170, AT3G03000, ARFB1A, XTH1, CLPB2, AT5G03750, AT3G14205,
AT1G68552, AT1G32337, CAT2, MPK12, AT3G10120, BLH5, AT2G24370, RLK902, ADS1, NET3A, AT3G62970, AT5G02240, AT5G06570, AT5G66860, AT4G21770, AT5G16520, AT3G51140, RPS4, AT5G23700, AT3G48515, FBH4, AT5G65580, AT4G30460, EMB2016, RUL1,
AT3G55720, PRMT1A, RHA1, PDIL1-1, AAP1, ATR, MRN1, ST2B, AT5G65180, AT1G09310, PEPR2, AT4G23330, AT5G57100, AT4G17680, AT1G24140, AT3G48275, LUL2, AT1G64010, AT2G39280, NADP-ME1, PAL3, ATCSLA15, PC-MYB1, AT4G02410, AT3G62160,
AT1G04480, TBL45, ZIGA4, ATPP2-B3, HD2B, CYP94B3, AT4G26660, BIOF, KCS8, AT3G59290, AT1G10320, AT3G23350, COX19-1, ARAC1, AT5G38440, AT1G29080, AT1G24290, PIP2;4, AT1G74400, Cand8, JR1, ABCG11, AT4G00695, AT2G02730, AT4G08135,
MOR1, PMAT2, AT4G34450, EDA24, AT4G19645, ACT4, ACHT3, AT1G68950, AT2G25010, AT1G76250, AT4G17915, 5PTase14, AT1G78750, AT2G24615, sks8, AT5G40800, AT5G28040, AT5G47420, AT5G51780, AT3G20620, FMO GS-OX3, AT2G30940, AT3G17620, LOS1, AT5G39000,
AT4G31150, AT4G15430, AT1G68810, AT5G60160, PAL4, AT4G03620, UMAMIT8, SYTC, AT5G46720, AT5G62065, GSTU26, AT3G45400, AT5G01740, AT5G63690, PEN2, APX6, AT3G04190, CID12, ORP4C, AT2G37140, AT3G42620, UGT85A2, MAF1, AT2G24255, KCO2,
AT3G49200, AT5G65910, RLP36, TRX-M4, AT1G59910, AT1G27430, RIK, AT5G51170, AT2G44920, AT2G40200, NRPD7, GLIP4, AT5G11650, MKP1, emb1379, AT5G26290, AT1G77960, AT3G57400, CUC3, MIR840, PPAN, AT5G61560, FRS8, AT2G42460, AT1G34050,
AT4G08340, UMAMIT26, TAF15b, BZO1, AT1G74990, AT5G25550, AT3G51110, AT2G41600, AT5G45200, NAC100, HAM2, AT2G22335, DET2, AT2G21100, AT1G43610, CHLI2, GA20OX2, AT1G54460, AT5G65274, AT2G12400, MIR165a, SQP1, CYP96A12, TBL22, AT4G15970,
AT2G25605, AT1G73230, AT3G24615, AT1G61970, AT5G26300, GT72B1, BSU1, AT3G07950, AT3G07070, AT4G31196, AT3G04320, HB53, TAC1, RALFL20, AT3G27200, GLY1, AT5G19970, AT2G43870, AT5G15500, AT5G22610, AGL61, AT1G58235, AT3G50140, emb1187, AT1G05210,
SAB, TPS11, AT1G62170, AT3G43930, CYCD1;1, PXMT1, DUF2, AT5G45700, AT5G25757, LOX3, AT1G45832, AT4G30940, AT1G80120, AT3G59415, DRP4B, AT5G58920, AT5G05140, ATMPK8, BPC1, AT3G12835, NAC101, RLP13, AT2G14660, AT5G59490, AT3G17230,
ATCS, AT3G48970, AT5G44320, AT3G01311, AT1G29240, AT4G37660, NUDX13, AGL77, AT1G04700, AT4G10320, AT2G45620, UBC7, AT3G50835, MIR157c, CNI1, WAK3, AT1G03010, AT4G19740, AT1G11410, AT1G31772, RH1, AMY1, AT2G46550, AT4G11500, AT1G32160,
LAC16, GLR2.3, MAB1, AT3G55050, AT2G21350, ARI11, SLO2, AT5G11940, AT2G43270, EMB269, PFK5, CCT, MIR172a, AT2G35744, AT5G56690, SUF4, AT4G33230, AT3G24200, FEY, HIPP22, AT3G59610, AT4G03440, AT1G03320, AT5G57410, BEE3,
MAN7, AT4G29090, AT1G01980, AT3G19810, AT3G13130, AT5G25920, CYP86A7, AT1G51870, AT5G03850, EDL2, AT1G76940, AT1G74640, AT5G10400, AT1G01250, FD, MIR863, AT5G53020, AT2G17970, AT4G11290, AT2G06420, AT3G14840, MAKR3, AT1G57670, ENODL9, CRF1,
NPQ6, AT1G10820, AT1G74205, BCAT-1, LHY, HEME2, CIPK12, AT3G15710, YSL5, PYL10, AT4G15270, AT3G43955, AT1G60750, AT5G42510, AT3G52830, AT1G11940, AT5G44565, WLIM1, AT5G60130, AT1G09870, SAR1B, MCA2, AT4G13955, AT5G16250, AT3G49550,
AT2G11390, AT5G45905, CCT2, XND1, AT2G18600, PLL3, MUB6, AT1G11850, BZO2H1, AT1G13750, AT1G49100, DUF8, AT3G58270, PABN1, AT1G57580, AT5G38830, AT1G09730, AT1G30670, AT3G29431, AT1G08005, AT4G32920, AT4G30993, AT5G43175, AT1G11440, FBS2,
PYL12, AT5G02140, ADT6, AT4G19370, AT4G14743, AT4G09750, SHM1, AT1G53645, AT1G09880, AT2G14255, ESB1, AT2G03560, AT3G54680, AT5G22200, AT1G44150, TET4, AT2G25780, MSRB6, MSL3, AT5G47020, AT2G07486, AT1G72160, AT5G53600, NF-YB7, CSLG2,
AT1G16660, AT3G57880, AT1G24267, TPPC, BETA-OHASE 2, AT4G23350, SPS1F, SUVR1, AT1G49980, AT4G07515, AT1G60545, AT3G01410, AT3G24250, ABS2, AT1G09160, TRP1, AT3G09595, OPT5, MIR393b, SVB, RD28, ATSUV3, AT3G49230, BZIP27, AT5G60610,
CHAL, AT4G09360, ENODL20, AT3G28280, PHOS32, AT2G47630, AT1G22490, AT3G58940, AT4G16810, AT5G25170, AT3G18700, AT5G36300, AT5G35608, AT2G30505, GN, PAP28, AT5G04910, HAC1, AT4G21780, AT1G10120, AT2G09992, SRS2, ATBET12, AT1G41840, EIF4E,
AT2G04495, WRKY42, HVA22D, GH3.17, LUP5, AT4G28740, AT4G02950, AT4G11350, AT1G22520, AT1G63590, AT1G36880, TTN7, AT5G53880, AT4G34770, AT3G02280, FUT4, AT4G27270, AT4G01975, DDB2, AT2G42750, AT5G12940, AT1G63350, AT5G27550, AT5G53588, IQD31,
PyrD, LCR34, TKI1, AT3G61960, AT1G14430, HDS, AT4G04110, CLPB3, AT5G63520, CLE9, ACS10, TAS3, SAMDC, AT3G43750, SYP122, AT2G17920, AT2G42270, AT1G58245, AT3G49162, GAUT11, AT3G25510, AT1G75570, RUG1, cICDH, AT1G12450,
AT5G20060, AT5G08695, AT5G39900, AT2G01240, AT3G51220, AT5G35570, AT4G32670, AT5G43822, AT2G15360, AT4G04393, AT4G16750, AT5G62890, AT3G05810, AT4G11655, AT3G13898, RALFL34, iqd17, AT1G76000, AT3G60210, HDA3, AT2G28730, AT5G32628, DEG14, ATMDAR2, SEN1,
AT3G10190, ENODL6, AAP4, SRF8, MLP329, LECRKA4.1, AT3G52700, AT3G15720, AT1G09370, TET10, AT1G64840, AT5G56770, AT1G52840, AAP6, AT1G04500, AT3G12510, AT1G60900, AT3G54802, FANCM, AT3G26747, AT2G06940, AT1G77730, AT2G14605, FC2, AT5G11460,
AT5G46874, CYP71B27, AT4G12280, AT5G06180, PIRL3, AT5G08139, UBQ5, AT1G67390, AT3G12410, MIRO3, ATL1F, AT5G26582, AT1G32280, AT3G02100, PRA8, AT2G32790, Tic32-IVa, AT5G04830, bHLH115, AT1G53440, AT1G79720, PHT1;2, AT2G43745, AT2G37435, AT3G16670,
AT2G27580, AT2G37960, J8, AT3G18450, AT3G02900, AT1G60760, AT2G17460, AT5G46295, AT3G53890, ZAC, AT3G10282, SPT, POP1, AT2G44040, SQE3, MIR418, LHCA4, AT1G63490, MIR156c, KCS13, FLA14, PTAC18, AT3G62510, SBE2.2, PAP11,
AT1G68410, AT4G14530, AT3G05936, AT1G43781, AT2G17630, FLA7, AT4G18660, AT4G13370, NUDT9, EXPA17, AT1G22420, AT2G01210, AT4G34090, AT2G04622, AT3G29776, AT5G51840, AT2G21020, GAMMA-H2AX, AT3G31980, FTSH11, AGL89, LCR1, AT2G39980, PRS3, AT4G09090,
IQD23, TIFY8, SAG12, NAC076, AT2G05350, AT2G40660, CYCD5;1, STP12, CP12-2, RLK, PP2-B12, FLA18, AT5G43710, MIR156a, RPK1, AT3G60180, AT5G45640, AT5G59390, AT1G63855, AT1G26640, AT1G52600, AT5G26620, AT4G35130, NCED6, AT4G16640,
AT1G04171, AT1G67180, SEC1A, AT2G29452, AT3G25795, AT4G32240, AT5G22480, AT5G26840, ETG1, AT3G23750, AT3G57990, AT1G01130, AT5G01715, WAVE5, AT2G33390, AT4G19770, AT1G33925, AT4G11670, AT5G28886, APT1, ATERDJ2A, AT5G16650, CYP94D2, AT4G26005, AT3G42390,
GolS2, AT3G22421, AT5G16100, AT4G18282, CAK4, LPAT2, FKD1, MS2, AT2G27900, AT4G23440, AT1G33680, AT1G69090, AT4G26650, OFP18, HGO, CGLD27, APRR2, AT1G65870, AT2G27402, EXL5, AT3G19030, AT2G40990, LCR85, VIM2, SMO1-1,
CYP81K2, HSFB3, GCP1, CNGC17, AT1G03720, AT1G22890, AT2G05410, AT3G53680, AGL65, ATKRS-1, AT1G26090, EXT-like, SAUR36, AT5G37710, CYP706A5, AT1G72540, AT3G21620, AT1G62330, AT5G59395, CRK26, AT1G20770, AT2G30380, AT3G13600, CVL1, AT1G31940,
AT1G32880, BIN2, RPB5D, CYSD1, TCTP, AT5G03120, AT3G58800, AT3G24000, CNGC9, AT1G57660, AGL81, AT1G57740, AT3G12370, AT4G37170, AT3G56570, VFB1, AT1G41930, AT1G52905, AT5G11780, AT2G05050, TAP46, AT3G17430, AT1G74120, AT1G69130, AT1G49580,
AT1G02470, MIR164c, MBD10, AT4G28070, AT2G35615, SPP, AT4G23580, AT1G78882, ACS, ACR8, GK-1, NUDT6, AT4G10430, AT2G43610, AT1G35614, ESE3, AT3G51620, AT4G38350, WNK10, GSA1, AT2G21230, ARD1, GLY3, AT1G18810, CKI1,
AT5G47250, AT1G16550, DPD1, AT4G19930, AT5G24040, AT4G21500, AT2G11300, TET16, AT1G33440, FBA2, IQD3, AT5G05360, AT5G45490, WRKY54, HOL2, AT3G19850, RUS6, AT1G79060, HD2C, AT1G20920, AT1G62880, LCR17, AT5G61540, PLA2-GAMMA, AT1G02180,
SVL2, AT1G79120, UGD1, HDG12, CSLC6, GLIP3, AT5G54569, AT3G43826, BGLU25, AT4G08105, RUXF, AT3G13437, GSTF12, ML2, AT4G03710, AT5G22270, AT1G52155, AT2G41480, AT1G03070, AT2G05700, NAD-ME2, AT1G13490, XPL1, AT1G70950, OFP15,
AT1G24530, EXPB1, AT3G06310, AT3G58670, AT2G44850, LRL3, PROT2, ABCG23, AT2G14080, AT3G44570, AGP22, AT5G37050, AT4G11970, AT2G10802, AT5G43035, AT5G56060, AT3G16851, AT3G16970, ERF38, AT4G24100, PP2CA, MYB110, AT5G62110, NAC083, AT5G25800,
AT4G13070, MYB87, ACBP5, AT5G38010, MBD7, AT4G30350, AT4G02850, AT2G29840, SVL5, AT2G15345, AT5G46115, AT2G05500, RTL1, AT2G25790, AT4G21950, AT1G77885, AT2G04360, AT4G11300, AT1G02810, AT4G01350, WOX12, bZIP23, CPK18, AT5G07675, AT1G08170,
AT4G22830, IBS1, AT4G01595, FBP7, TIM44-2, AT3G62140, LLG1, AT2G01913, IAR3, AT1G30845, AT2G28940, RALFL15, SPI, AT5G40630, AT3G44760, AT2G34270, CYP705A21, ABCB19, AT1G65642, OBP4, AT5G63440, AT2G13770, ORTHL, AT2G45403, AT1G36150,
AT2G29800, AT5G22930, AT1G05085, AT3G02070, AT1G48530, AT2G34950, AT2G41410, HMA2, CYP76C5, SRG1, AT5G19590, AT1G80831, DGK4, AT5G28491, AT4G33420, AT4G08945, AT2G31010, AT1G28850, AT5G26350, AT3G11870, AT3G29633, AT1G22480, AT5G52580, AT4G25090, BHLH92,
ADF4, UGT72E3, AT3G32980, AT1G15530, AT4G19520, AT5G52970, AT5G18190, AT4G39760, AT2G16710, AT2G45500, AT4G21110, AT4G07917, PRXR1, AT1G67820, CSLG1, AT1G54240, HSP17.4, AT2G18969, GATL6, AT1G72510, TIP1;3, AT4G00342, HB34, BEH1, AT2G03291,
LAC17, MEF3, RAV1, AT3G60320, AT4G11385, B120, AT3G02125, LCR63, ASP5, AT3G07320, AT1G04140, AT1G73620, LPPepsilon1, AT3G49305, RFO1, RXW8, HSFA1E, MYB73, AT3G30740, AT4G04925, AGL90, AT1G75770, AT5G56050, AT5G35777, AT5G65166,
AT5G06990, AT1G33590, AT4G16765, AT1G13820, AT5G55893, AT5G49525, MIF1, AT3G26140, AT4G03380, AT4G09850, ACD11, EGY1, GSL04, HIPP21, HKL3, AT3G50300, AT1G22860, AT2G47970, AT4G29270, MAN1, AT3G45490, HDA7, AT1G52700, AT1G80530, AT3G10180,
AT2G19300, AT4G36515, 5PTase12, AT4G33960, AT3G58910, AT5G35200, ATSAC1B, TPS13, AT2G03958, ENT7, ARO3, AT2G03110, LRR XI-23, ACS7, RBOHA, XPO1B, sks18, ARF4, AT5G06210, AT1G52870, AT3G10680, AT2G05360, AT5G56420, LYK5, AT1G66820,
AT4G37110, AT4G22290, AT4G22450, FTSH1, AT3G30843, AT5G24990, FLP1, AT2G10550, AT2G39410, AT2G36885, AT5G64880, AT4G29960, AT1G33820, AT4G08740, AT3G42900, AT2G44530, EIF3K, AT5G39370, AT1G78830, AT2G22750, AT5G23110, AT4G30050, AT2G39790, AT5G08060, AT1G06060,
AT1G34042, AT4G06670, PUP11, AT2G36210, AT5G58930, AT1G31730, AT1G67510, AT4G31650, SERK4, AT3G29170, AT5G26250, AT-HSFA5, FRUCT5, SUC2, AT2G44578, AT3G53235, AT4G32800, AT5G42290, AT4G00530, AT1G73600, SSN2, CRY1, ASPGA1, AT5G28662, AT5G03610,
AT5G66440, iqd15, AT1G24610, CLE19, AT5G04270, RWA3, AT4G27250, SK3, AT1G33020, AT1G56490, IPS1, AT1G77190, NEK3, CAT1, AUX1, AT4G11642, AT4G20860, AT5G55896, AT1G05910, AT4G23120, AT1G69150, XSP1, PUM21, ATRER1A, AT3G04040,
BGAL1, AT5G07940, KP1, AT3G58770, AT5G07770, AT5G19151, AT2G13851, MES19, BGLU41, AT5G01890, AT1G51210, AT2G22380, AT1G26680, AT4G16230, AT4G10150, AT5G50350, WRKY40, AT2G32340, ACX1, AT5G44860, AT4G16530, AT5G08670, AT1G79640, PAP10, AT2G25270,
AT3G10810, AT3G16750, APG10, AT5G04650, AT5G50940, AT3G23370, BGLU10, UVI4-LIKE, AT5G25280, AT3G12440, RGTA1, AT4G08600, AT3G52605, SRS4, GC5, AT5G40855, AT2G23450, AT3G15670, AT3G25280, AT1G49000, PS2, AT2G34355, CYP86A4, AT1G33850, AT4G17150,
MIR406, AT1G27385, AT3G26510, PYL13, AT1G70770, AT5G42760, AT4G19400, AT1G61660, TROL, CSLD5, CER7, EXO70A3, AT1G10110, AT5G39870, AT1G29870, CSN5A, ELP1, AT2G15555, CDL1, NRPB10, AT5G45775, HOL1, AT3G22345, ZTL, SPL14,
AT1G70570, SULTR3;2, AT5G43660, AT1G19900, AT3G42150, NRAMP2, AT3G13070, CYP705A24, PUM10, AT3G60260, AT3G07150, PCNA1, SDE3, AT5G60700, AT3G58165, BGAL5, AT4G02005, PSBP-1, AT1G30860, AT3G18190, AT5G19060, TERT, BTI2, PPD6, AT2G28625,
SULTR3;1, AT1G49840, AT4G32330, AT5G01120, ATS1, AT5G40920, AT2G25590, AT4G11521, AT4G13455, BR6OX2, sks11, AT3G57020, MLP-300B, AT3G44264, APX5, TBL7, NEK2, AT5G44680, AT3G15960, AZG1, AT5G41071, AT5G02850, AT4G26385, AT4G09470, AT2G46735,
MYB21, MIR166e, XW6, CYP705A18, HPR, GA20OX3, TPR7, AT3G27390, UMAMIT22, UBC36, PROPEP5, AT3G27800, AT4G12830, AT1G61200, HERK1, AT5G06540, AT3G14820, AT2G06750, AT5G27690, AT3G28400, DCAF1, AT1G49560, AT4G16442, KT1, AT3G23245,
AT5G17010, AT5G12060, AT4G26180, ALA1, AT3G14360, AT5G59070, AT1G35170, AT3G22470, AT5G61865, AT3G58370, SGP1, GSTF8, AT3G48460, AT3G62630, TLP9, AT2G32000, AT2G05220, DHNAT2, AT3G49810, AT3G21790, LYM3, AT2G40205, AT4G07475, AT2G30220, NET2D,
AT2G23970, AT2G02590, AT1G01710, MEE5, AT4G22740, MYB70, AT1G75590, AT1G29250, AT3G02510, AT5G42660, PRP40B, UNE7, AT3G25880, PYR1, AT5G65480, AT1G62250, AT3G18120, AT1G16270, AT2G24617, AT1G63570, AT2G39805, AT2G25670, AT4G04960, AT2G36854, AT5G19800,
AT3G58960, AT2G25185, AT5G56840, AT4G03260, AT3G31460, AT5G50012, AT1G22885, AT3G01961, LOG3, AT1G22350, AT1G68780, AT1G50530, RNS1, AT1G09932, AT1G19660, AT5G54090, AT3G10200, AT3G57310, TPK4, BLH3, AT1G67645, AT1G21010, PRK6, AT1G61920, AT5G61880,
AT4G32760, AT1G35880, AT1G63230, AT1G61590, CAT4, QWRF8, AT1G51250, AT3G48660, NAD-ME1, SOL1, scpl20, FLK, AT5G27230, LCR7, EMB1290, RR19, AT4G10500, AT3G55140, CPD, AT2G48000, AT4G28690, AT1G03240, AT3G06750, BUD2, AT5G53930,
AT5G27020, AT4G17580, CLE17, AT5G37480, CLP2, AT2G45670, CW14, AT2G04810, RHL1, AT3G60318, SGT1B, AT5G44600, AT2G03130, AT3G54200, AT3G32036, DMP7, AT5G52660, GRF2, EMF2, MEE25, AT1G75510, AT1G20750, AT5G36185, IDD1, DCI1,
AT2G26800, AT4G38080, sks15, PnsL1, AT5G41860, AT2G11600, AT3G24420, STP6, AT4G31330, CID8, AT5G02830, AT5G42360, AT2G19385, AT2G02290, AT1G09550, RSY3, CAT6, AT1G16960, AT1G58090, AT1G47790, AT1G20970, MIR399b, AT1G67050, CPK1, AT3G42980,
AT3G26920, NUDT17, MKK2, AT5G61330, AT3G42542, AT5G55790, EFE, AT1G16800, AT3G50540, AT5G26160, AGP31, TCX2, AIP3, AT1G53100, CIPK26, CCR2, SAL1, AT1G15330, AT2G14520, BEH3, WOX13, AT3G04903, AT2G21520, AT5G09770, CYCD4;1,
PSAE-2, AtS40-3, SAC9, RKL1, AT5G35430, AT5G50910, ABCB29, AT1G70030, AT2G46662, AT4G34540, AT1G62780, CNGC8, HA4, ZAR1, AT2G48090, AT5G53490, AT1G30290, AT2G03390, AT1G78250, CRT3, AT4G36580, AT2G22590, BPC6, AT3G26750, AT2G23680,
AT5G56730, PGL5, AT3G46350, AT1G65690, AT5G47920, AT3G27283, LSU4, AT4G14090, AT3G15930, AT2G07811, MYB4R1, AT1G30282, AT2G43090, IPT8, AT2G24550, AT2G41415, AT4G27580, AT1G16020, AT2G25964, UGD2, AT5G25300, AT5G37250, AT1G68568, PIP5K2, NAS2,
ABI3, AT1G13500, PEPKR2, AT1G55290, RHL2, AT1G48400, AT1G43900, NF-YA8, GSR2, AT2G17860, SUS3, AT5G21280, AT4G34920, PUB29, AT2G44130, AT4G10860, HA5, TMT1, UGT84A4, AT5G20950, AT1G79245, AT3G53550, AT3G31970, AT4G21605, AT1G80800,
FUT10, AT1G67635, AT5G19172, AT1G72840, PGSIP7, AT5G24320, AT2G33280, AT1G43860, AT4G22400, CYSB, AT1G29195, CYCP4;2, AT4G22530, AT4G28815, AT1G30130, HB-3, AT1G74240, BLT, AT3G43572, AT5G61920, AT2G26240, AT1G55090, AT2G19320, MIR169k, AT4G31895,
AT3G21475, AT1G13570, AT3G58330, AT2G32760, AT3G30724, AT3G60450, LPPepsilon2, SYP131, AT1G51090, AT4G00280, BAS1, ATCRT1, AT3G51760, BLH1, AT1G73350, AT3G13226, AT2G47310, AT3G43090, AT5G52180, SCL13, AT1G07650, AT1G16210, CLS, CES101, MCM6,
AT1G14270, AT3G04650, AT3G62840, AT4G17910, YSL7, TT5, AT1G67530, AT1G54860, Pol{lambda}, MOD1, AT1G48250, AT2G45290, AT4G31230, AT4G13030, AP1, AT1G73602, AT3G15460, AT2G04840, CP1, AT5G60805, NFU1, AT3G22080, SHOC1, AT1G26430, AT3G52155,
OPT4, AT1G15680, LHB1B2, AT3G29635, AT3G11530, PUM11, PIA1, AT1G52120, AT2G43560, AT1G69800, U1.5, FdC1, AT2G42190, AT1G59675, AT5G54720, AT5G18150, STP11, EME1B, KCO3, AT1G13160, ERF1, CSD2, AT5G46310, PH1, AT3G12430,
AT3G13950, AT5G34840, RALF1, AT5G39020, AT2G36780, AT3G01450, AT5G54067, AT5G05550, AT2G16760, UBC9, AT2G36090, AT4G15770, ACA9, AT3G17020, AT1G63220, SERK5, AtCDC48C, ZIP3, PRB1, AT3G49900, AT3G14520, AT1G74680, BB, WPP1, AT1G47530,
AT5G10310, AT5G40500, AT5G61835, AT1G13370, AT3G27520, AT1G37090, AT1G31050, SPK1, PSAN, TLL1, AT3G23300, WEE1, AT3G15830, AT3G27770, LRX2, AT5G37030, AT5G14840, AT3G29788, AT3G14960, AT2G01440, AT1G63110, AT4G33740, AT4G36770, GSL10, CYP93D1,
ARI5, AT4G30500, DELTA-VPE, HDA15, AT1G23990, AT4G07507, AT3G15090, AT5G41890, AT1G77230, AT1G03040, MAPKKK5, AT3G03080, AT5G41730, AT1G51770, SEP2, AT1G02270, AT5G05570, AT1G12850, AT4G00232, AT4G17990, HISN6B, AT5G57710, AT1G71450, AT1G61270, AT1G11110,
AT5G21535, TRM9, AT3G48810, AT1G33230, PMEI1, AT5G27370, UBP5, AT4G14385, SKIP16, AT5G47445, AT1G07020, AT5G25070, AT5G55125, AT3G10880, EMB2656, AT3G06880, NF-YA5, LST8-1, AT2G42320, RTFL8, AT2G34740, AT5G28673, AT1G43765, LAC8, AT3G42850,
AT5G35207, EMB3141, AT2G07704, PYL1, ROT4, AT3G03130, OPS, AT1G06250, AT5G56960, pPLAIIIbeta, AT1G25570, AT1G57613, TUB8, GLR3.3, AT2G28790, EMB3126, AT5G48690, AT1G45150, ASP4, AT5G55560, AT4G23950, SQE2, IDD11, La2, AT3G49710,
BGAL17, VEL1, KCO6, AT1G26850, AT4G17215, JOSL, AT4G13050, AT5G60945, AT2G18917, AT1G45010, AT3G50340, SWEET1, PPa3, AT3G04020, AT2G33680, AT4G11745, AT5G57400, Y14, AT3G04590, SBT4.13, AT1G32763, BGAL3, AT4G19860, AT1G52180, CEN2,
AT2G05760, EXO70H8, AT1G23935, AT2G19940, FDH, PAP8, AT3G50505, AT1G48990, AT3G60670, AT1G18740, PFD6, TET14, AT1G72080, AGD5, AT4G31440, AT3G07080, AT3G30415, LHCB2.3, THFS, AT1G64255, CIPK18, AT4G15061, PROPEP3, AT1G36630, GL2,
SR34a, AT1G65750, AT4G10620, AT4G31110, AT3G15900, AT1G10310, DREB1A, AT3G10350, AT2G34510, eIFiso4G1, ANT, ACL5, AT2G31345, AT2G04520, S1P, GSTU8, AT2G28085, PKP-ALPHA, AUG5, DIN2, AT1G16260, AT3G25750, AT1G66000, AT5G35180, AT1G67400,
AT2G44120, AT5G13610, AT4G22517, AT4G05220, EMB2217, AT2G10253, FIB4, AT5G19540, AT2G45315, AT1G27090, CNGC10, AT5G63990, AT5G23370, DDL, SBP1, AT3G60965, AT1G53070, AT3G16370, AT1G04330, AT1G68526, PERK13, CYP716A2, AT4G37250, EXT13, AT5G41430,
AT4G34760, POLA3, PEN3, AT2G16405, AT5G62730, AT1G16310, AT1G35110, SHN3, AT1G76670, AT5G03450, SUB, AT4G22165, AT5G12270, AT1G75760, RAD51, AT5G18661, TAF11, scpl37, UBC10, QSOX1, AT4G05475, RLP18, AT3G59470, AT3G05190, AT3G33575,
AT1G21580, GR-RBP1, AT1G73066, TCP1, AT3G48650, AT1G75400, AT3G31904, AT5G03420, AT5G12310, AT3G58310, LCR13, AT3G21400, scpl48, AT5G50740, AT1G24212, SK32, AT1G68872, AT2G36500, AT2G34010, AT5G58900, AT1G49280, MIR160c, AT1G32730, AT5G64541, JAL23,
AT3G44150, AT5G27280, RSL1, AT4G19820, AT1G03106, DCL4, AT4G13261, AT5G46680, AT3G18291, SAP18, AT1G52560, SYNC3, ENDO5, E2F3, AT3G23080, RAD23B, AT1G59770, CYCA2;3, AT5G63630, TBL1, BAM4, AT1G75420, AT4G33180, NEK5, AT5G23350,
AT2G02870, AT1G13130, AT1G21326, AT5G37570, AT1G43171, TTN5, AT1G49870, AT5G05640, AT2G46670, AT2G23950, AT1G11160, AT4G24370, AT3G57850, AT4G32290, AT5G18065, CAB2, AT5G40790, GRV2, AT3G30712, AT1G77500, AT1G77890, AT1G51520, MKK10, AT5G52750, AT3G62360,
AT4G39880, AT5G63930, AT3G46206, AT1G27120, AT5G33285, AT1G77660, AAE18, AT3G44830, AT1G61665, AT4G24060, AT2G24620, AT5G64130, TPK1, AT2G37130, ABCG30, AT3G47010, AT1G10740, PPOX, AT1G63835, AT1G75090, IBR3, AT5G32112, AT2G19230, AT3G46950, AT3G54000,
AT3G49950, AT4G27120, AT5G41120, AT3G20610, SIZ1, AT5G28180, AT3G59765, AT5G16640, AT5G56900, AT2G22805, AT1G07280, AT5G02460, AT4G27875, CSLA02, AT2G01330, AT1G10050, CBL8, PAI3, AT5G14011, LECRKA4.3, CYCB1;1, AT3G20160, CIPK2, FIB2, SUMO1,
PARP2, AT2G46490, IAA10, FEI2, AT3G47330, AT1G22870, emb2735, AT3G49270, AT2G19460, SNRK2.3, UGT76E2, AT5G18180, IAA31, SNOR37-2, HDG11, UMAMIT25, AT1G53610, WRKY60, AT2G33255, AT5G46710, AT2G03821, AT3G63240, AT1G77520, AT1G20925, AT2G11462,
AT3G09410, GH9B7, AT1G22630, AHP1, U6acat, AT2G23440, AT1G14670, NIP4;2, PHT4;5, HOS3-1, EMB3108, TPS04, EMB1789, KNAT1, PECT1, AT1G52900, AT2G15750, AT1G64650, RD19, OGG1, MMD1, AT4G40050, AT4G38480, WIT2, AT1G53430,
DCL1, UGE2, AT3G10040, AT1G17450, AOS, AT4G37175, ABCA6, Z-ISO, EMB2453, AT5G14035, DGR2, AT5G24810, AT3G03510, AT3G45260, AT5G17380, INT1, AT3G22010, VHA-A1, AT1G19310, EMB25, AT5G02930, UMAMIT12, AT5G54100, PGM3, AT3G44410,
KEG, AT3G50780, XIF, EDA12, AT2G25200, AT1G17615, 3BETAHSD/D1, MOP10, CRT1, AT1G27220, AT4G24050, RALFL28, AT4G06700, EMB1865, SHT, KAT1, SP1L1, AT4G13220, AT2G03240, LRL1, CTEXP, LON3, AT1G22950, AT3G20850, GILT,
AT4G13720, TLP-3, ARL2, AT4G06613, AT4G07408, AT1G29740, PP2A-1, AT3G58830, CYP71B26, AT3G23040, APG9, EP1, AT2G04210, PHO2, LBD13, APS2, AT2G31985, AT5G53100, AT4G02090, RGP5, AT2G28330, IRX3, AT5G45973, ADT5, AT4G03370,
AT4G28550, AT2G29210, AT1G77640, SULA, AT3G33555, AT2G03000, FK, AT3G01513, ESL1, AT5G35690, AT5G13520, SAP, AT5G03545, SCY1, FUS5, AT5G15080, RLP29, AT3G03620, SAUR9, AT5G19090, AT1G67410, AT2G20170, AT1G36690, YY1, AT2G15440,
AT3G30841, CIB1, AT2G11190, AT3G29774, AT5G35400, AT4G13550, AT5G47800, AT5G15610, AT1G07473, RD22, NRPB3, AT3G13310, AT2G41360, MYB36, ALE2, AT5G44360, URH2, bZIP2, KDTA, SDG38, GATA12, AT5G65820, AT2G14860, AT3G06440, AT1G30740,
FRS9, AT3G17920, AT5G23575, ALDH22A1, DRM3, AT5G55855, AT4G11911, AT4G13885, MLO1, AT1G58025, CPK16, AT3G05990, PMEPCRA, AT3G30370, AT1G79390, AT5G06043, AT1G48870, EME1A, IQD27, AT1G16445, AT3G01430, AT4G13580, AT5G59000, AT1G50720, AT1G08760,
NSI, MIR777, ALB1, AT2G33435, BTI3, AT3G46450, PRA1.B3, HTB9, AT5G37340, AT1G27900, AT5G23710, PP2C74, UGT71C1, AT5G15940, AT2G18320, AT2G30700, AT2G39620, NIP4;1, CPK31, AT3G10790, OZF1, AT5G47160, UCN, AT1G08315, AT3G02010,
AT1G73760, AT4G35370, AT1G32975, AT5G40080, AT5G25640, AT3G26880, AT2G37690, AT3G55900, CRLK2, CSLC04, AT4G20150, DEG3, AT5G18700, PAP13, AT5G04060, NRPC1, SRP2, SDR2, AT3G60920, AT5G17440, AT2G36261, AT2G27229, WOL, SUC9, AT5G28773,
AT2G40130, AT1G61230, AT5G58680, AT3G09925, AGD8, ZF3, AT3G29110, OPT6, AT4G38860, KAT3, AT2G38152, ACA.l, AT1G07175, AT3G08505, AHG1, SCRL25, AT4G14415, AT2G40815, EMB1895, TAT7, AT5G11000, NUDT11, TBL2, AT3G61900, AT2G02030,
AT5G39865, AT1G71840, RALFL16, AXL, AT1G30440, AT3G27400, AT1G12938, AT1G50570, JRG21, AT4G22630, AT1G02813, AT4G01130, AT1G21300, CYP77B1, AT3G30750, AT4G03916, AT1G22700, AT3G45243, PAL1, LBD25, LHW, CNGC3, LCR37, EMB2813, AT5G28470,
AT3G17750, MYB13, NMNAT, APY1, AT2G01540, AT1G22030, AT2G19802, AT5G56410, AT1G42650, DML1, AT3G54470, PM-ANT, MYB0, AT5G60330, ATL2, ABCB16, AT1G43150, AT5G25020, AT3G11600, EXPA5, RR20, AT5G06670, LBD11, EIN2, LP1,
AT5G39250, AT4G20810, AT2G01480, ATOZI1, AT3G44850, MGT1, AT5G61050, AT1G22550, BET10, AT4G01180, AT5G44850, AT1G50650, SRF6, AT5G38340, AT3G06530, UF3GT, AT5G22090, AT3G49400, AT4G00755, RAP2.9, ENODL15, AT5G13920, AT1G74800, AT5G46190, AT5G11430,
AT5G33270, PYRD, AT5G02420, AT3G46630, MIR858a, PKS4, AT5G39730, AT1G02330, SAM1, XXT4, AT5G18600, AT3G29771, AT1G18700, U3B, AT5G44410, AT1G67700, AT5G35695, AAE7, AT5G25010, AT1G27050, XK-2, AT5G46610, AT1G75480, AT4G16610, AT5G37450,
AT1G08040, AT1G63640, PARC6, AT3G30778, AT5G28830, CLE8, AT1G47705, AT3G12775, ERD5, BUBR1, ERF110, AT1G13550, AT5G59230, AT3G57340, AT3G45093, AT3G02650, AT1G42570, AT4G32630, GTA2, BSK6, AT5G10110, AT5G42720, XCP2, AT5G18500, scpl10,
AT5G65685, RLP43, EML3, IQD18, TRM26, AT3G43020, AT2G33051, NST1, AT3G52955, SR1, NIP2, AT1G71150, HA9, KAS III, AL6, AT1G33102, AT1G67148, SAUL1, AT1G08270, AT3G20220, AT1G51810, TBL33, D6PK, AT5G37145, AT1G06560
